SLC12A4 (Homo sapiens): relations recorded in MSigDB transcription factor motif sets

SLC12A4 has its expression controlled by ETS1; GABPA; GABPB2; GCM1; GTF3A; HIF1A; KAT2B; MAX; MAZ; MYC; PAX4; SP1; SPI1; TEAD1; TFAP2A; TFAP2C.